Disease: juvenile absence epilepsy 1
Species: Mus musculus
Database: Alliance of Genome Resources disease annotations
Description: A juvenile absence epilepsy that has material basis in heterozygous mutation in EFHC1 on 6p12.2.
Identifier: DOID:0111324
Synonyms: EJA1; JAE1
Parent terms: is a juvenile absence epilepsy
Evidence codes: IEA electronic annotation

Associated genes (1):
- Efhc1 (EF-hand domain (C-terminal) containing 1): implicated via orthology, IEA based on EFHC1 (Hsa)
